Set: papillary
Species: Homo sapiens
Database: Harmonizome dataset GeneRIF Biological Term Annotations
Set type: biological term
Association: gene-biological term associations from literature-supported statements describing functions of genes
Measurement: association by literature curation

Genes (439):
DPP4, SOX2, BCL2, ITGB4, MKI67, CCN2, DAD1, SERPINB5, IL13, ALK, SEPTIN7, PKM, CDR2, NEK2, S100A11, PDCD4, ITGB2, NNMT, SERPINA1, MIR196A2, GNAQ, NCOA3, FH, MIR30A, KIT,
MIR34A, PTRH2, CDH17, EPCAM, TPO, PDGFB, TP53BP1, TF, EDN1, TGFB1, NAA15, FAS, PIWIL2, IL22, TIMP2, TP63, SDHB, CD82, GSTM1, NOB1, ANGPT1, CDKN1B, TIMP3, NOTCH1, DKK1,
VTRNA2-1, NDUFC2, CCL5, TERC, PAX2, CLDN4, NAA10, IL10, FASLG, MIR146B, GPC3, PRDX1, IL23A, AKR1B10, COL1A1, SLC26A4, DMKN, EPO, HLA-DRB4, MDK, IGF2BP3, IL11RA, GHRL, TLR2, HNF1A,
RELA, MIR30E, WT1, SERPINA5, GDF15, MIR203A, ANXA4, TNC, CCNE1, KRT8, SLC3A2, MIR155, LNPEP, LOC645468, PAX8, AMH, NCAM1, DIO3, HOXB9, EFCAB5, CD86, ALDH1A1, NRCAM, PRDX6, SFPQ,
CDKN1A, MIR146A, CXCL14, ARPP19, ZEB1, CREB1, NRP2, HMGA2, EPHB4, FOXM1, KLK6, EGFR, SPRY2, NRAS, TWIST1, IL1A, PXN, REG4, XAF1, RXRA, CPSF2, MUC1, MIR199A1, APC, MME,
KRAS, NEWENTRY, MET, EXOSC7, FGFR3, ABCG2, VHL, RPS6KB1, CDH16, ESR1, MMP11, KDR, MTOR, CDKN2A, CD3E, PDPK1, CASP3, CASP2, EMD, TFRC, ZCCHC12, PTCSC3, CCR7, DHRS3, KRT5,
ARL11, WNT5A, ID1, PAK1, TMSB10, KIAA1671, RASSF7, AKAP13, PTPRJ, BRCA1, ERBB2, KRT7, STAT1, VEGFC, MAD2L1, AKT3, MIR222, SFN, CALCA, HLA-B, PECAM1, HLA-G, KRT19, IL1B, SPINT2,
PRKAA1, TLR3, DKK3, DUSP6, MIR95, CDH2, HSPD1, ATM, ALOX5, LEP, POSTN, KEAP1, PLAU, MAPK8, PIK3CA, ZEB2, MSX2, PLK1, SLC2A1, CLDN3, MMP7, CD34, RAD52, HRAS, MFF,
ZFP36L2, XRCC1, ANGPT2, DUSP4, PTEN, CHEK2, SOX9, RPL7, WWOX, PPARG, CA4, XIAP, STAT5B, GSTT1, PRKCE, BECN1, THRB, PDCD1, S100P, CDX2, FLT4, TOP2A, ERC1, PTCH1, CD80,
MUC2, MUC15, AMACR, FXYD5, EZR, CAV1, AKT1, KRT18, CLDN1, MCM6, EIF4E, IGF1R, CD24, TGFA, RUNX3, HIF1A, DDR2, NACA, MLH1, PSMG1, FOXA2, SERPINF1, LEPR, MMP9, BNIP3,
PMS2, KRT20, CUL3, KIF14, MIR26A1, SHH, FASN, TAS2R38, TFF3, RET, PRRX1, MCM3, NFE2L2, RPL15, RASAL1, CGA, MDM4, IL20, MIR196A1, MAGEA4, RBL1, LBR, WDR1, MUC5AC, COPS5,
WWTR1, RB1, NKX2-1, EIF2S1, BRAF, S100A1, MUC4, CXCL12, EPOR, F2RL1, GNAS, TP53, MIR21, CTAG1B, USP22, ESR2, CEBPB, FOXE1, LGALS1, BMI1, STOML2, POU5F1, PDGFRA, CLDN18, SNAI2,
CD44, S100A4, CCDC6, RAP1A, SNAI1, TSHR, CYP24A1, CCND1, HDAC1, SELP, EZH2, ACKR3, AKT2, TFE3, CRIPTO, NTRK1, MPP1, NCOA4, CD1A, SIRT1, STIP1, KLLN, COL6A6, IK, KRT17,
RUNX2, CASP8, KITLG, DIO2, PTTG1, PLAUR, SLC5A5, STAT3, CAV2, HTRA1, DIO1, HGF, DMBT1, PTGS2, SDHC, BIRC5, TG, IL1R1, LINC00663, HOPX, CAV3, TEK, PPP1R16A, MUC6, PNLIP,
PIEZO1, HTR1A, TRPS1, MUTYH, CD83, AKR1C3, BSG, DCSTAMP, TGM2, POP1, MT1G, SRGAP1, H2AX, KRT72, GLI1, LGALS8, MMP2, NQO1, MSN, TP53INP1, GRIA2, S100A6, CKS2, FUT8, IGF1,
TLR10, SPP1, CHST2, CALD1, TXN, SNX5, LEPQTL1, HNF1B, EPAS1, CAPN5, LGALS3BP, TNFRSF6B, EDNRA, COL6A5, ANXA3, VEGFD, ERRFI1, CXCR4, MIR2861, MIR190A, FN1, SELE, TIMP1, SRF, MIR451A,
UCHL1, CRYAB, SLC34A2, UBE2S, TERT, CRABP1, PTTG1IP, RARB, HMGB1, LGALS3, SMYD2, BCL6, AKAP9, S100A10, STK17B, RASSF1, CTNNB1, CITED1, RAP1B, EML4, MIR221, IDO1, CDH1, MRPL44, VEGFA,
CCL2, P2RX7, OGG1, IL12B, CXCL8, PROM1, CRKL, CD68, CST6, KLK10, TSHB, CASP9, EMSY, ENG
